Curated Gene Ontology annotations of one organism
Evidence codes: EXP inferred from experiment; IDA direct assay; ISS sequence or structural similarity; NAS non-traceable author statement

extracellular region (cellular component, GO:0005576)
- P0DJ45 (Kunitz-type serine protease inhibitor LmKTT-1b): located in, NAS PMID:22354971
- D9U2B5 (Bradykinin-potentiating peptide NDBP6): located in, EXP PMID:20663230
- P0DJ48 (Kunitz-type serine protease inhibitor LmKTT-1c): located in, NAS PMID:22354971
- P0CI43 (Lipolysis-activating peptide 1-beta chain): located in, ISS
- D9U2A2 (Lipolysis-activating peptide 1-beta chain): located in, ISS
- P0DJ46 (Kunitz-type serine protease inhibitor LmKTT-1a): located in, NAS PMID:22354971

host cell membrane (cellular component, GO:0033644)
- P0DJ45: located in, NAS PMID:22354971
- P0DJ48: located in, NAS PMID:22354971
- P0DJ46: located in, NAS PMID:22354971

venom-mediated inhibition of voltage-gated potassium channel activity (biological process, GO:0044562)
- P0DJ45: involved in, IDA in interaction with taxon 10090 PMID:22354971
- P0DJ48: involved in, IDA in interaction with taxon 10090 PMID:22354971
- P0DJ46: involved in, IDA in interaction with taxon 10090 PMID:22354971

serine-type endopeptidase inhibitor activity (molecular function, GO:0004867)
- P0DJ45: enables, IDA PMID:22354971
- P0DJ48: enables, IDA PMID:22354971
- P0DJ46: enables, IDA PMID:22354971

Organism: Lychas mucronatus
